Phenotype: abnormal cerebellar Purkinje cell layer morphology
Species: Mus musculus
Database: Mouse Genome Informatics, Mammalian Phenotype annotations of single-gene genotypes
Description: any structural anomaly of the cell layer that lies just underneath the molecular layer of the cerebellar cortex; it contains the neuronal cell bodies of the Purkinje cells that are arranged side by side in a single layer, and candelabrum interneurons are vertically oriented between the Purkinje cells
Identifier: MP:0000875
Synonyms: abnormal Purkinje cell layer
Parent terms: is a abnormal cerebellar layer morphology
Child terms with annotated genes: abnormal Purkinje cell morphology (199); absent Purkinje cell layer (1); abnormal Bergmann glial cell morphology (7)

Genes whose perturbation gives this phenotype (35):
- Lpin2 (lipin 2): Lpin2<tm1Reue>/Lpin2<tm1Reue> PMID:22908270
- Kcnj6 (potassium inwardly-rectifying channel, subfamily J, member 6): Kcnj6<wv>/Kcnj6<wv> PMID:11596045; Kcnj6<wv>/Kcnj6<+> PMID:11596045; Kcnj6<wv>/Kcnj6<wv>; 3 more
- Tmem176b (transmembrane protein 176B): Tmem176b<tm1Tto>/Tmem176b<tm1Tto> PMID:16814752
- Ncoa1 (nuclear receptor coactivator 1): Ncoa1<tm1Bwo>/Ncoa1<tm1Bwo> PMID:12514218
- nr (nervous): nr/nr PMID:3678603; nr/nr PMID:4698906
- Grid2 (glutamate receptor, ionotropic, delta 2): Grid2<Lc-J>/Grid2<+> PMID:10804210
- Dab1 (disabled 1): Dab1<tm2Cpr>/Dab1<tm2Cpr> PMID:10959835; Dab1<tm1Bwh>/Dab1<tm1Bwh> PMID:18029196; Dab1<scm>/Dab1<scm> PMID:8875886; 1 more
- Bicd2 (BICD cargo adaptor 2): Bicd2<tm1.1Hgrd>/Bicd2<tm1.1Hgrd> PMID:24614806
- Gli3 (GLI-Kruppel family member GLI3): Gli3<Xt>/Gli3<Xt> PMID:18480159; Gli3<tm1.1Alj>/Gli3<tm1.1Alj> PMID:18480159; Gli3<tm1.1Alj>/Gli3<Xt> PMID:18480159
- Marveld1 (MARVEL (membrane-associating) domain containing 1): Marveld1<tm1.2Liy>/Marveld1<tm1.2Liy> PMID:30250269
- Rora (RAR-related orphan receptor alpha): Rora<tm1Mba>/Rora<tm1Mba> PMID:9520475; Rora<sg-3J>/Rora<sg-3J>; Rora<sg>/Rora<sg> PMID:641237
- Agtpbp1 (ATP/GTP binding protein 1): Agtpbp1<pcd>/Agtpbp1<pcd> PMID:3678603
- Reln (reelin): Reln<rl-7J>/Reln<rl-7J>; Reln<rl-4J>/Reln<rl-4J>; Reln<rl-od>/Reln<rl-od> PMID:12399118
- Ugt1a2 (UDP glucuronosyltransferase 1 family, polypeptide A2): Ugt1<tm1.1Afmu>/Ugt1<tm1.1Afmu> PMID:22094718; Ugt1<tm1.1Afmu>/Ugt1<tm1.1Afmu> PMID:25062689
- Acp2 (acid phosphatase 2, lysosomal): Acp2<nax>/Acp2<nax> PMID:15503243
- Gas1 (growth arrest specific 1): Gas1<tm1Fan>/Gas1<tm1Fan> PMID:11456442
- Myh10 (myosin, heavy polypeptide 10, non-muscle): Myh10<tm5Rsad>/Myh10<tm5Rsad> PMID:16481398
- Foxp2 (forkhead box P2): Foxp2<tm1Bux>/Foxp2<tm1Bux> PMID:15983371; Foxp2<tm1Momo>/Foxp2<tm1Momo> PMID:18287060
- Unc5c (unc-5 netrin receptor C): Unc5c<rcm>/Unc5c<rcm> PMID:9126743; Unc5c<rcmTg(Ucp)1.23Kz>/Unc5c<rcmTg(Ucp)1.23Kz> PMID:9126743; Unc5c<rcm>/Unc5c<rcm> PMID:9550145
- Akap12 (A kinase anchor protein 12): Akap12<tm1Ihg>/Akap12<tm1Ihg> PMID:18593908
- mea (meander tail): mea/mea PMID:2349228; mea/mea PMID:8292822
- Herc1 (HECT and RLD domain containing E3 ubiquitin protein ligase family member 1): Herc1<tbl>/Herc1<tbl> PMID:7891151
- Abcd2 (ATP-binding cassette, sub-family D member 2): Abcd2<tm1Apuj>/Abcd2<tm1Apuj> PMID:16223892
- Plxnb2 (plexin B2): Plxnb2<tm1Matl>/Plxnb2<tm1Matl> PMID:17409257
- Atoh1 (atonal bHLH transcription factor 1): Atoh1<tm1Hzo>/Atoh1<tm1Hzo> PMID:9367153; Atoh1<tm2Hzo>/Atoh1<tm2Hzo> PMID:10662643
- nd (nodding): nd/nd PMID:2280222
- Wdr45 (WD repeat domain 45): Wdr45<em1Wrst>/Wdr45<em1Wrst> PMID:34043061; Wdr45<em1Wrst>/Y PMID:34043061
- Cln3 (CLN3 lysosomal/endosomal transmembrane protein, battenin): Cln3<tm1.1Mem>/Cln3<tm1.1Mem> PMID:12374761
- nmf63: nmf63/nmf63
- Cit (citron): Cit<tm1Fdc>/Cit<tm1Fdc> PMID:11086988
- Vim (vimentin): Vim<tm1Cba>/Vim<tm1Cba> PMID:9888296
- Thrb (thyroid hormone receptor beta): Thrb<tm2Few>/Thrb<tm2Few> PMID:11274423; Thrb<tm2Few>/Thrb<+> PMID:11274423
- Astn1 (astrotactin 1): Astn1<tm1Hatn>/Astn1<tm1Hatn> PMID:11861479
- stu (stumbler): stu/stu PMID:7225892
- Trp53 (transformation related protein 53): Trp53<tm1.1Manf>/Trp53<tm1.1Manf> PMID:24013501

Further genes annotated to more specific terms (180):
Aga, Atp7a, Adamts4, Atxn1, Aifm1, hpc, Camk4, Tor1a, Erbb3, Phyh, Morc2a, Arcn1, Sptbn2, Pax6, Wdr81, Rb1, Fgf17, Cacna2d2, Npc2, Acer3, Atxn7, Zfyve26, Slc9a1, pogo, Cp,
Rmdn3, Cacna1g, Phyhipl, Chmp1a, Fmr1, Ntrk2, Coq8a, Eif2b5, Fuca1, Pura, Prex2, Cbln1os, Prkcg, Btbd9, Cmya5, Matr3, fm, Cers1, Smpd1, Cxcr4, Slc1a3, Pi4k2a, Mtcl1, Gm2a, Sumf1,
Pitpna, Gpr37l1, Ndufa1, Tpp1, Slc25a46, Pfdn5, Apc2, Scyl1, Enho, Lmnb2, Inpp4a, Zfp212, tip, Ebf2, Wwox, Ireb2, Trpc3, Zfp423, Cend1, Stub1, Stk38l, Edaradd, Pomk, Ip6k3, Lyst,
Dab2ip, Golga2, Sil1, Ugt8a, Scn8a, Npc1, Mid1, Ap4b1, Cadps2, Elp2, Pianp, Gnptab, Ank1, Myo5a, Kif14, Clcn7, Bmi1, Trim2, Ap5z1, Naglu, Gmppa, Map1b, Crybb2, Atp2b2, Rreb1,
Map1a, Plaa, Dnm1, Arsg, Sparcl1, Atm, Gjc2, Ccr10, Ctnna2, Egfr, Pvalb, Map2, Slc9a6, Hgsnat, Afg3l2, Qki, Atxn2, ag, Dner, Lrp8, B4galt2, Hexb, Dgkg, Nr1d1, Acbd5,
Atxn3, Prmt8, Cacna1a, Cntnap1, Cdk5r1, Cntn1, Pex2, Inpp5a, Ndufs4, Clec16a, Skor2, Kl, Sun1, Atf2, Gnpat, Ankfy1, Usp14, Adgrg1, Eef1a2, Fa2h, Glrb, Spg11, Ppt1, Chp1, Pafah1b1,
Ank3, Sacs, Mapk8ip2, Idua, Epm2a, Srrm3, Micu1, Rpl27a, Bcl2l2, Stard9, Als2, Fzd4, Glb1, Taco1, Dpysl5, Hgs, Ass1, Aars1, Immt, Cbll, Arsa, Sgce, Galt, Aff1, Hsd17b4,
Ube4b, Psap, Herc2, Prnp, Ccnd2
